Organism: Homo sapiens
Source: miEAA, miRTarBase mature

microRNAs (58):
hsa-miR-573, hsa-miR-6130, hsa-miR-6760-5p, hsa-miR-503-5p, hsa-miR-424-5p, hsa-miR-296-5p, hsa-miR-6851-5p, hsa-miR-1281, hsa-miR-6890-3p, hsa-miR-296-3p, hsa-miR-181b-5p, hsa-miR-4530, hsa-miR-1226-3p, hsa-miR-634, hsa-miR-149-3p, hsa-miR-1249-5p, hsa-miR-3160-3p, hsa-miR-214-3p, hsa-miR-4638-5p, hsa-miR-8077, hsa-miR-6797-5p, hsa-miR-558, hsa-miR-6127, hsa-miR-10a-5p, hsa-miR-8085,
hsa-miR-6129, hsa-miR-149-5p, hsa-miR-3689d, hsa-miR-185-5p, hsa-miR-744-5p, hsa-miR-761, hsa-miR-7977, hsa-miR-561-5p, hsa-miR-7854-3p, hsa-miR-3619-5p, hsa-miR-1304-3p, hsa-miR-6134, hsa-miR-4644, hsa-miR-6778-3p, hsa-miR-16-5p, hsa-miR-4510, hsa-miR-6731-5p, hsa-miR-7847-3p, hsa-miR-4485-5p, hsa-miR-1307-3p, hsa-miR-4306, hsa-miR-6515-5p, hsa-miR-198, hsa-miR-4487, hsa-miR-6133,
hsa-miR-3665, hsa-miR-6880-5p, hsa-miR-124-3p, hsa-miR-133b, hsa-miR-4772-3p, hsa-miR-5192, hsa-miR-6741-3p, hsa-miR-4284

microRNA set: FGFR1
